Organism: Homo sapiens
Source: Harmonizome dataset HMDB Metabolites of Enzymes
Set type: metabolite
Association: protein-metabolite associations by manual literature curation
Measurement: association by literature curation

Genes (34):
- APOA1 (apolipoprotein A1)
- APOA4 (apolipoprotein A4)
- APOA5 (apolipoprotein A5)
- APOB (apolipoprotein B)
- APOC3 (apolipoprotein C3)
- APOE (apolipoprotein E)
- CD36 (CD36 molecule (CD36 blood group))
- CEL (carboxyl ester lipase)
- CES1 (carboxylesterase 1)
- CETP (cholesteryl ester transfer protein)
- CPT1A (carnitine palmitoyltransferase 1A)
- CPT1B (carnitine palmitoyltransferase 1B)
- CPT2 (carnitine palmitoyltransferase 2)
- DGAT1 (diacylglycerol O-acyltransferase 1)
- DGAT2 (diacylglycerol O-acyltransferase 2)
- LIPA (lipase A, lysosomal acid type)
- LIPC (lipase C, hepatic type)
- LIPE (lipase E, hormone sensitive type)
- LIPF (lipase F, gastric type)
- LIPG (lipase G, endothelial type)
- LPL (lipoprotein lipase)
- MGLL (monoglyceride lipase)
- MOGAT1 (monoacylglycerol O-acyltransferase 1)
- MOGAT2 (monoacylglycerol O-acyltransferase 2)
- MOGAT3 (monoacylglycerol O-acyltransferase 3)
- MTTP (microsomal triglyceride transfer protein)
- P4HB (prolyl 4-hydroxylase subunit beta)
- PLB1 (phospholipase B1)
- PNLIP (pancreatic lipase)
- PNLIPRP1 (pancreatic lipase related protein 1)
- PNLIPRP2 (pancreatic lipase related protein 2 (gene/pseudogene))
- PNPLA3 (patatin like domain 3, 1-acylglycerol-3-phosphate O-acyltransferase)
- PNPLA4 (patatin like domain 4, phospholipase and triacylglycerol lipase)
- SLC27A1 (solute carrier family 27 member 1)

Gene list: TG(20:0/o-18:0/20:3n6)
Link: http://www.hmdb.ca/metabolites/HMDB46245
